Relations of Homo sapiens SLC24A2 in MSigDB transcription factor motif sets, through Pathway Commons

SLC24A2 has its expression controlled by FOXD1; FOXF2; FOXO4; HLF; LHX3; NFIL3; PRRX2; TCF3; VSX1.